Transcription factor: GMEB1 (glucocorticoid modulatory element binding protein 1)
Species: Homo sapiens
Database: ChEA3 tissue library, other lower GI
Content: genes co-expressed with the factor in samples of this tissue

Co-expressed genes (300):
BTBD7P1, DHFR2, NOS2P3, ATP1A4, C17orf75, ZNF283, C5AR2, DRAXIN, RP11-358L22.2, MEMO1, RBFOX3, CTC-454I21.3, GOSR1, LIN28A, ORC6, BNIPL, C3orf62, AC069542.1, RP11-111M22.2, ZNF620, METTL2B, LL0XNC01-221F2.2, P2RX5-TAX1BP3, CCNB3P1, YTHDF2P1,
CD200, TMEM130, PRXL2C, ZIM3, ZNF556, CCR4, RP4-569D19.5, CHRNB4, GEMIN6, AP006285.1, AP006285.2, ABCB5, UPF2, AC074019.2, SLC35E3, CTB-167G5.6, ZNF567, TRAPPC2, KRT8P15, RP11-804M7.1, SCRG1, CXorf38, VPS26AP1, OLA1P2, RP11-346J10.3,
DUSP28, TMEM266, TTYH1, ZNF382, SCAND2P, ACTL7B, FGF22, RP11-401L13.4, PRSS29P, CACNG8, CTC-518B2.8, CYCSP5, RP11-385J1.3, RBM22P2, CTD-2313J17.3, RP5-837O21.2, RP11-350D23.4, MRPS15P1, EIF4A2P3, RP11-471G13.2, EIF1P7, ZBTB8B, MYT1L, PYDC1, RP11-429P3.2,
NSRP1, RASEF, SNRPGP2, RP11-458F8.3, CHST12, CROCCP1, RPS6P20, FRMPD1, RNF113B, BNIP3P28, DHX9P1, CABYR, RP11-346I3.2, GFOD2, RP11-192H23.4, DNAAF1, ZNF383, E2F3P2, GP6, SNX29P2, RPL5P34, YIPF4, OPA3, CTC-539A10.7, LDLRAD2,
TRNAU1AP, GP5, FRG1FP, LHFPL4, CCNG1P1, CEP104, ACOT9, AAK1, PDE6B, METTL21A, RPL5P17, RP5-1198O20.5, XPNPEP3, HMGB1P5, OR7D2, SLAMF6, ZBTB8A, FBXO27, KIN, UIMC1, TCP10L, RPL12P35, EIF5B, RSPH3, MMACHC,
DYNC1I2, FOSL1P1, NETO2, IFT54, IHO1, RP11-345J4.5, VASH2, AC005262.4, KCNJ14, ARB2A, STAG3L3, PNPT1, POLR1C, ART3, CCL14, MPRIPP1, STMND1, AC025335.1, CCDC149, RTBDN, FAM133B, ADM5, MAS1, CDHR4, CDK11A,
CR392000.1, SYCE2, POLN, EFCAB5, ACOXL, CA5A, WHAMM, AC002985.3, GDPGP1, PCNX2, CCDC54, CNR2, RP11-383F6.1, ERC2, AC110926.4, RP11-43P5.1, RPSAP51, ST18, ARHGEF38, OR1J1, RP11-307A17.2, LARP1B, RSPH10B2, FTLP6, CD28,
GNAQP1, CLNK, ZRSR2, YTHDC1, SRPK1, TUBGCP2, DDX31, ZNF791, SNRNP27, SDCCAG8, RP11-14I17.1, AC004953.1, PSPN, CASP14, BORCS8, AP1M1, METAP2, TAF1D, ODAD1, AC083899.1, ELOCP33, KBTBD12, CLIP1, AC069154.4, SGO2,
HEBP2, SLC25A33, ATAD3C, RCC2P6, ERICH1, LYRM7, PUS1, TRUB2, SMAGP, SPRYD4, AHI1, TMEM192, DMC1, NMNAT1, ETF1P2, MTND1P9, CYP8B1, FUT2BP, VWA3A, ZNF793, MTCO2P22, AC074367.1, ARHGAP42P5, ZNF724, MPV17L,
LRRC2, ZNF8, ZSCAN5A, GIGYF2, RPL10P14, C6orf141, FTLP14, COQ6, SLCO1A2, TBX6, NPAP1P3, ANKRD20A8P, CCL5, RP11-570L14.1, PHACTR4, SRGAP1, NRDE2, CATSPERG, NEUROD2, CFAP97D1, ZNF850, SKA1, MTO1, SLC35E1, SNX22,
ACTG1P9, ZNF835, RP11-690G19.4, SERPINB10, RPL39P5, MGAT4EP, MOBP, PLEKHG7, CMB9-22P13.1, CWC25, GPAA1P2, BBOF1, RP11-310N16.1, INSYN1, CNPY1, LRTOMT, EMX2, RP11-567O18.1, C15orf40, ARHGAP8, LTBR, RP11-2I17.1, KB-1396H2.2, ARHGEF35, AP3B2,
EXPH5, IGHVII-23-1, CAPN12, RP11-624J6.2, SUN3, RP1-34L19.1, RP3-472M2.2, HRK, RNPC3, NEK5, TRIM16L, C19orf18, DSG3, LRRFIP1P1, ANKRD30BP2, SYAP1, SPRED3, ZNF774, GGT3P, TRAPPC5, CTB-159G17.3, C2CD3, ATXN2, MT-ND3, PEX26
